Organism: Caenorhabditis elegans
Source: Gene Ontology annotations
Aspect: cellular component
Evidence codes: IEA electronic annotation

Genes annotated directly: located in, IEA (9):
- copa-1 (Coatomer subunit alpha)
- copb-1 (Coatomer subunit beta)
- copb-2 (putative coatomer subunit beta')
- copd-1 (putative coatomer subunit delta)
- cope-1 (Coatomer subunit epsilon)
- copg-1 (Coatomer subunit gamma;putative coatomer subunit gamma)
- copz-1 (putative coatomer subunit zeta)
- sel-9 (Suppressor/enhancer of lin-12 protein 9)
- Y41C4A.32 (Beta'-coat protein)

GO term: COPI-coated vesicle membrane
The lipid bilayer surrounding a COPI-coated vesicle.
Identifier: GO:0030663
Synonyms: COPI coated vesicle membrane
Parent terms: is a Golgi-associated vesicle membrane; is a coated vesicle membrane; part of COPI-coated vesicle
Child terms with annotated genes: COPI vesicle coat (8)
